Organism: Homo sapiens
Source: Harmonizome dataset HPO Gene-Disease Associations
Set type: phenotype
Association: gene-phenotype associations by mapping disease genes to disease phenotypes
Measurement: association by data aggregation

Genes (71):
- SLC26A2 (solute carrier family 26 member 2)
- CREBBP (CREB binding lysine acetyltransferase)
- HSPG2 (heparan sulfate proteoglycan 2)
- MGAT2 (alpha-1,6-mannosyl-glycoprotein 2-beta-N-acetylglucosaminyltransferase)
- RET (ret proto-oncogene)
- COL11A2 (collagen type XI alpha 2 chain)
- IHH (Indian hedgehog signaling molecule)
- LBR (lamin B receptor)
- SMARCAL1 (SNF2 related chromatin remodeling annealing helicase 1)
- CCN6 (cellular communication network factor 6)
- EXT1 (exostosin glycosyltransferase 1)
- XYLT1 (xylosyltransferase 1)
- GLB1 (galactosidase beta 1)
- EZH2 (enhancer of zeste 2 polycomb repressive complex 2 subunit)
- ERCC6 (ERCC excision repair 6, chromatin remodeling factor)
- SERPINF1 (serpin family F member 1)
- COMP (cartilage oligomeric matrix protein)
- ADAMTSL2 (ADAMTS like 2)
- CRTAP (cartilage associated protein)
- KIF22 (kinesin family member 22)
- TGFB3 (transforming growth factor beta 3)
- CHST3 (carbohydrate sulfotransferase 3)
- MMP13 (matrix metallopeptidase 13)
- FLNA (filamin A)
- RPS6KA3 (ribosomal protein S6 kinase A3)
- PCYT1A (phosphate cytidylyltransferase 1A, choline)
- DYM (dymeclin)
- B4GALT7 (beta-1,4-galactosyltransferase 7)
- ATRX (ATRX chromatin remodeler)
- ACVR1 (activin A receptor type 1)
- PLOD3 (procollagen-lysine,2-oxoglutarate 5-dioxygenase 3)
- TCIRG1 (T cell immune regulator 1, ATPase H+ transporting V0 subunit a3)
- RBM8A (RNA binding motif protein 8A)
- SIL1 (SIL1 nucleotide exchange factor)
- TRPV4 (transient receptor potential cation channel subfamily V member 4)
- CANT1 (calcium activated nucleotidase 1)
- FUCA1 (alpha-L-fucosidase 1)
- RAB23 (RAB23, member RAS oncogene family)
- EIF2AK3 (eukaryotic translation initiation factor 2 alpha kinase 3)
- B3GALT6 (beta-1,3-galactosyltransferase 6)
- ORC6 (origin recognition complex subunit 6)
- RUNX2 (RUNX family transcription factor 2)
- TRAPPC2 (trafficking protein particle complex subunit 2)
- ATP7A (ATPase copper transporting alpha)
- FGFR3 (fibroblast growth factor receptor 3)
- IDUA (alpha-L-iduronidase)
- ABCC9 (ATP binding cassette subfamily C member 9)
- GNPTG (N-acetylglucosamine-1-phosphate transferase subunit gamma)
- CTC1 (CST telomere replication complex component 1)
- ACAN (aggrecan)
- EXT2 (exostosin glycosyltransferase 2)
- COL2A1 (collagen type II alpha 1 chain)
- MMP9 (matrix metallopeptidase 9)
- FKBP10 (FKBP prolyl isomerase 10)
- TRPS1 (transcriptional repressor GATA binding 1)
- IFT140 (intraflagellar transport 140)
- PCNT (pericentrin)
- POC1A (POC1 centriolar protein A)
- CDC6 (cell division cycle 6)
- RAB33B (RAB33B, member RAS oncogene family)
- TBX4 (T-box transcription factor 4)
- SBDS (SBDS ribosome maturation factor)
- COL11A1 (collagen type XI alpha 1 chain)
- GALNS (galactosamine (N-acetyl)-6-sulfatase)
- MATN3 (matrilin 3)
- BMPR1B (bone morphogenetic protein receptor type 1B)
- COL10A1 (collagen type X alpha 1 chain)
- SLC39A13 (solute carrier family 39 member 13)
- SHOX (SHOX homeobox)
- PRG4 (proteoglycan 4)
- MEGF8 (multiple EGF like domains 8)

Gene set: abnormality of the femoral neck or head region
Link: http://compbio.charite.de/hpoweb/showterm?id=HP:0003366
